embryonic heart tube left/right pattern formation
Homo sapiens, miEAA, miRPathDB GO Biological process mature

microRNAs (1):
hsa-miR-6126
